Gene list: TG(20:3n6/22:5(7Z,10Z,13Z,16Z,19Z)/20:5(5Z,8Z,11Z,14Z,17Z))
Species: Homo sapiens
Database: Harmonizome dataset HMDB Metabolites of Enzymes
Link: http://www.hmdb.ca/metabolites/HMDB53985
Set type: metabolite
Association: protein-metabolite associations by manual literature curation
Measurement: association by literature curation

Genes (34):
- APOA1 (apolipoprotein A1)
- APOA4 (apolipoprotein A4)
- APOA5 (apolipoprotein A5)
- APOB (apolipoprotein B)
- APOC3 (apolipoprotein C3)
- APOE (apolipoprotein E)
- CD36 (CD36 molecule (CD36 blood group))
- CEL (carboxyl ester lipase)
- CES1 (carboxylesterase 1)
- CETP (cholesteryl ester transfer protein)
- CPT1A (carnitine palmitoyltransferase 1A)
- CPT1B (carnitine palmitoyltransferase 1B)
- CPT2 (carnitine palmitoyltransferase 2)
- DGAT1 (diacylglycerol O-acyltransferase 1)
- DGAT2 (diacylglycerol O-acyltransferase 2)
- LIPA (lipase A, lysosomal acid type)
- LIPC (lipase C, hepatic type)
- LIPE (lipase E, hormone sensitive type)
- LIPF (lipase F, gastric type)
- LIPG (lipase G, endothelial type)
- LPL (lipoprotein lipase)
- MGLL (monoglyceride lipase)
- MOGAT1 (monoacylglycerol O-acyltransferase 1)
- MOGAT2 (monoacylglycerol O-acyltransferase 2)
- MOGAT3 (monoacylglycerol O-acyltransferase 3)
- MTTP (microsomal triglyceride transfer protein)
- P4HB (prolyl 4-hydroxylase subunit beta)
- PLB1 (phospholipase B1)
- PNLIP (pancreatic lipase)
- PNLIPRP1 (pancreatic lipase related protein 1)
- PNLIPRP2 (pancreatic lipase related protein 2 (gene/pseudogene))
- PNPLA3 (patatin like domain 3, 1-acylglycerol-3-phosphate O-acyltransferase)
- PNPLA4 (patatin like domain 4, phospholipase and triacylglycerol lipase)
- SLC27A1 (solute carrier family 27 member 1)
